# chloride

Organism: Homo sapiens
Source: Harmonizome dataset GeneRIF Biological Term Annotations
Set type: biological term
Association: gene-biological term associations from literature-supported statements describing functions of genes
Measurement: association by literature curation

Genes (138):
ABCB1, ACAT1, ACE, ACE2, ADAMTS13, ADRB2, ADRB3, AMY2A, ANO1, ANO2, ANO5, ANO6, ANXA5, APEX1, APOL1, ARNT, BEST1, BEST2, BEST3, BEST4, BMP2, BSND, CCND1, CDKN1A, CFTR,
CLCA1, CLCA4, CLCN1, CLCN2, CLCN3, CLCN4, CLCN5, CLCN7, CLCNKB, CLDN4, CLIC1, CLIC2, CLIC3, CLIC4, CLIC5, CUL3, CYP2E1, CYP3A4, CYP3A7, DDIT3, EDN1, EIF4E, EPHX1, FN1, GABRA1,
GADD45B, GDF15, GJB2, GLRA1, GNRH1, GPBAR1, GSK3B, GSTP1, HBA2, HBB, HIF1A, HPGDS, HSD11B2, HSPB7, HVCN1, IDH2, IGFBP5, IL1B, IL4, ITGAM, ITGB4, KCNN4, KIF3B, KLHL3, KRAS,
KRT8, LEP, MAPK1, MAPK3, MCL1, MUC1, NCF1C, NOS1, OXSR1, PARP1, PLG, PRKAA1, PRKCB, PRKCD, PRKCE, PRKCZ, PTGS2, PTPN2, PTPRC, RHOA, ROCK1, S100A4, SCNN1A, SCNN1G, SIX1,
SLC12A1, SLC12A2, SLC12A3, SLC12A5, SLC17A4, SLC22A6, SLC25A14, SLC25A27, SLC26A3, SLC26A4, SLC26A9, SLC4A1, SLC4A4, SLC6A1, SLC6A3, SLC6A4, SLC9A3, SNAP23, SNCA, SOD1, SORT1, STAT3, STX8, SUOX, TCIRG1,
TDG, TFF1, TGFB1, TP53, TRPV1, TYR, UCP2, UGT1A6, VDR, VWF, WNK1, WNK4, XRCC1
